Relations of Homo sapiens FAM227B in MSigDB transcription factor motif sets, through Pathway Commons

FAM227B has its expression controlled by NR3C1.